Set: nucleic acid transport
Species: Homo sapiens
Database: Harmonizome dataset GO Biological Process Annotations 2023
Description: The directed movement of nucleic acids, single or double-stranded polynucleotides involved in the storage, transmission and transfer of genetic information, into, out of or within a cell, or between cells, by means of some agent such as a transporter or pore. (Gene Ontology, GO_0050657)
Link: http://amigo.geneontology.org/amigo/term/GO_0050657
Set type: biological process
Association: gene-biological process associations from curated gene annotations
Measurement: association by literature curation

Genes (9):
- YBX1 (Y-box binding protein 1)
- RBFOX1 (RNA binding fox-1 homolog 1)
- CKAP5 (cytoskeleton associated protein 5)
- NXF5 (nuclear RNA export factor 5)
- RTRAF (RNA transcription, translation and transport factor)
- SIDT2 (SID1 transmembrane family member 2)
- ATXN2 (ataxin 2)
- NXF2 (nuclear RNA export factor 2)
- HNRNPA2B1 (heterogeneous nuclear ribonucleoprotein A2/B1)
